# ecchymosis

Organism: Mus musculus
Source: Mouse Genome Informatics, Mammalian Phenotype annotations of single-gene genotypes

an ecchymosis is a spot caused by loss of blood from a vessel; it implies a larger size than a petechiae, and has a more diffuse border than purpura; an ecchymosis can be caused by a bruise (which implies trauma), but can also be caused by bleeding diathesis

Genes whose perturbation gives this phenotype (1):
- Scg5 (secretogranin V): Scg5<tm1Led>/Scg5<tm1Led> PMID:10089884

Identifier: MP:0009276
Parent terms: is a abnormal skin appearance
